Organism: Homo sapiens
Source: MSigDB 2026.2.Hs, GO biological process

Members (1738):
A2M, AARS1, AARS2, ABCA7, ABHD17A, ABHD8, ABL1, ABL2, ACAA2, ACE2, ACKR3, ACKR5, ACOD1, ACP4, ACTN3, ACVR1, ADA, ADAM17, ADAMTS12, ADAMTS18, ADAMTSL2, ADCY3, ADGRG3, ADIPOQ, ADIPOR1,
ADM, ADORA1, ADORA2A, ADRA2A, ADRB2, ADTRP, AGRP, AGT, AGTR2, AHR, AHSG, AIDA, AIF1, AIM2, AJAP1, AJUBA, AKT1, AKT1S1, AKT2, AKT3, ALOX12, ALOX15, ALOX5, ALPK2, AMBP,
AMER1, AMER2, AMFR, ANGPT1, ANGPT2, ANXA1, ANXA4, AOAH, APC, APC2, APCDD1, APCDD1L, APCS, APELA, APLN, APLNR, APLP1, APOA1, APOD, APOE, APOH, APP, APPL1, APPL2, AQP11,
AR, ARG1, ARG2, ARHGAP12, ARHGAP17, ARHGAP22, ARHGAP24, ARHGAP25, ARHGAP29, ARHGAP30, ARHGAP35, ARHGAP44, ARHGAP45, ARHGEF2, ARID4A, ARID4B, ARMC10, ARNT, ARR3, ARRB1, ARRB2, ARRDC1, ASAH2, ASCL2, ASIP,
ASPN, ASXL1, ATAD3A, ATAD5, ATF3, ATF4, ATF6B, ATG12, ATG5, ATM, ATP2B4, ATXN3, ATXN3L, AUNIP, AURKB, AXIN1, AXIN2, AZI2, BACE1, BAG5, BAK1, BAMBI, BANF1, BANK1, BBS2,
BBS4, BCL2, BCL2L1, BCL2L12, BCL3, BCL9L, BDNF, BECN2, BEND6, BFAR, BICC1, BICD1, BIRC6, BIRC7, BIRC8, BLVRB, BMAL1, BMP2, BMP4, BMP5, BMP7, BOK, BPIFB1, BRAP, BRCA1,
BRD4, BRMS1, BRMS1L, BTLA, BTRC, C12orf43, C1QBP, C1QTNF1, C1QTNF3, C4BPA, C4BPB, C5, C5AR2, C9orf72, CA3, CACTIN, CADM4, CALCA, CALR, CARD16, CARD19, CARD8, CARTPT, CASK, CASP8,
CASTOR1, CASTOR2, CASTOR3P, CAV1, CAV3, CBFA2T2, CBL, CBLB, CBLC, CBY1, CCAR2, CCDC125, CCDC22, CCDC3, CCDC88C, CCL2, CCL5, CCN3, CCNC, CCR2, CD109, CD160, CD200, CD200R1, CD200R1L,
CD22, CD24, CD274, CD2AP, CD300A, CD300LF, CD44, CD46, CD5, CD55, CD59, CD69, CD72, CD74, CD80, CD9, CDH3, CDH5, CDK12, CDK3, CDK5RAP3, CDKN2D, CDON, CEACAM1, CEP63,
CER1, CERS2, CFLAR, CGAS, CGNL1, CHAC1, CHD8, CHMP6, CHORDC1, CHP1, CHRD, CHRDL1, CHRDL2, CHRNA10, CHRNA7, CHRNA9, CIB1, CIDEA, CILP, CISH, CIT, CITED1, CLASP1, CLASP2, CLEC12A,
CLEC12B, CLOCK, CLU, CNKSR3, CNOT1, CNOT2, CNOT7, CNOT9, CNTNAP2, COL3A1, CORO1B, CPB2, CPNE1, CPTP, CR1, CR1L, CR2, CREB3, CREB3L1, CREBRF, CRIM1, CRK, CRKL, CRTC3, CRY1,
CRY2, CRYBA1, CSF2, CSK, CSNK1A1, CSNK1A1L, CSNK1E, CSNK2A1, CSNK2A2, CST7, CTBP1, CTLA4, CTNNA2, CTNNB1, CTNNBIP1, CTNND1, CUL3, CUL7, CX3CL1, CX3CR1, CXCL12, CXCL13, CXCL17, CXCL8, CXXC4,
CYLD, CYP26A1, CYP26B1, CYP26C1, CYREN, CYRIB, DAB2, DAB2IP, DACT1, DACT2, DACT3, DAG1, DAND5, DCN, DCST1, DDAH1, DDIAS, DDIT3, DDIT4, DDIT4L, DDRGK1, DDT, DDX39A, DDX3X, DEFB114,
DEFB118, DEPDC5, DEPTOR, DGKD, DGKG, DGKZ, DHX58, DICER1, DKK1, DKK2, DKK3, DKK4, DKKL1, DLC1, DLG1, DLG5, DLK1, DLK2, DLL1, DLL3, DLL4, DLX1, DNAJA1, DNAJA3, DNAJB9,
DPP4, DRAXIN, DRD1, DRD2, DRD3, DSG2, DSG3, DTX4, DUSP1, DUSP10, DUSP13B, DUSP16, DUSP19, DUSP2, DUSP22, DUSP26, DUSP29, DUSP3, DUSP4, DUSP5, DUSP6, DUSP7, DUSP8, DUSP9, DYRK1A,
DYRK2, DYRK3, EBI3, EDN1, EGFL7, EGFR, EGLN1, EGR1, EID2, EIF3A, EIF4E2, ELANE, ELF4, EMD, EMILIN1, ENDOG, ENG, ENO1, ENPP1, ENPP3, ENTREP1, EPHA4, EPHA5, EPHA7, EPHB2,
EPM2A, EPN2, EPO, EPPK1, ERBB3, ERBIN, ERCC1, ERCC4, ERCC6, ERFE, ERRFI1, ESR1, EXTL3, EZH2, EZR, F11, F12, F2, F2RL1, FAF1, FAIM, FAIM2, FAM120A, FAM3A, FAM76B,
FAM89B, FANCB, FAP, FBH1, FBLN1, FBN1, FBN2, FBP1, FBXL2, FBXO7, FBXW7, FBXW8, FCGR2B, FCRL3, FEM1A, FER, FERMT1, FFAR4, FGA, FGB, FGF2, FGG, FGL1, FGR, FHL2,
FIGNL1, FIGNL2, FIRRM, FKBP1A, FKBP1B, FKBP5, FKTN, FLCN, FNDC4, FNIP1, FNIP2, FOXH1, FOXJ1, FOXM1, FOXO1, FOXP1, FOXP3, FPR2, FRMD8, FRMD8P1, FRZB, FST, FSTL3, FURIN, FUZ,
FXN, FXR1, FYN, FZD1, FZD6, FZD9, G2E3, GABARAP, GAS6, GATA1, GATA2, GATA3, GATA4, GBA1, GBP1, GBP7, GDF15, GDF3, GDNF, GDPD5, GFRAL, GGNBP2, GGT7, GHITM, GHRL,
GHSR, GIGYF2, GIPR, GIT1, GLI1, GLI3, GLIS2, GMIP, GNAI2, GNAS, GP1BA, GPATCH3, GPC1, GPC3, GPER1, GPR108, GPR155, GPR161, GPR31, GPR45, GPRASP1, GPRC5A, GPS2, GPX1, GRAMD4,
GRB10, GRB14, GRB2, GREM1, GREM2, GRID2, GRINA, GRK1, GRK2, GRK3, GRK4, GRK6, GRK7, GRM5, GRN, GSK3A, GSK3B, GSTP1, GTF2H2, H2BC11, HACD3, HAPSTR1, HAVCR2, HCK, HDAC1,
HDAC2, HDAC3, HDAC7, HECW1, HEG1, HELB, HERC4, HERPUD1, HEY1, HEY2, HEYL, HFE, HGF, HGS, HHEX, HHIP, HIC1, HIF1A, HIF1AN, HIPK2, HIPK3, HLA-A, HLA-B, HLA-DRB1, HLA-E,
HLA-F, HLA-G, HMGA2, HMGXB4, HMOX1, HOMER2, HOMER3, HRG, HSF1, HSPA1A, HSPA1B, HSPA5, HSPA8, HSPB1, HTRA2, HTRA3, HTRA4, HTT, HUWE1, HYAL2, HYOU1, ICAM1, IFI16, IFI35, IFI6,
IFNA2, IFNB1, IFNL1, IFT122, IFT54, IGBP1, IGF1, IGF1R, IGFBP1, IGFBP2, IGFBP3, IGFBP4, IGFBP5, IGFBP6, IGSF1, IKBKG, IL10, IL10RA, IL10RB, IL11, IL11RA, IL12A, IL12B, IL12RB2, IL13,
IL13RA2, IL17A, IL17RD, IL18, IL18BP, IL18R1, IL1A, IL1B, IL1R1, IL1R2, IL1RAP, IL1RN, IL2, IL22, IL22RA1, IL22RA2, IL27RA, IL2RG, IL33, IL33R, IL36R, IL36RN, IL37, IL4, IL4I1,
IL6, IL6ST, IL7, IL7R, ILRUN, ING1, ING2, INHA, INHBA, INPP5A, INPP5D, INPP5E, INPP5F, INPP5K, INPPL1, INS, INSIG1, INSIG2, INTS9, INVS, IRAK1, IRAK2, IRAK3, IRGM, IRS1,
ISG15, ISL1, ITCH, ITFG2, ITGA1, ITGA3, ITGA6, ITGAV, ITGB1BP1, ITPR1, ITPRIPL1, JADE1, JAGN1, JAK3, KANK1, KANK2, KAT5, KCTD1, KCTD10, KCTD13, KCTD21, KCTD6, KDM1A, KEAP1, KIAA0319,
KICS2, KIF26A, KIF7, KIR2DL4, KLF4, KLF7, KLHL15, KLHL31, KLK14, KLKB1, KLRC1, KLRC4-KLRK1, KLRD1, KLRK1, KMT5A, KNG1, KPTN, KREMEN1, KRT1, LACRT, LAG3, LAMP2, LAPTM5, LATS1, LATS2,
LAX1, LBH, LDLR, LDLRAD4, LEMD2, LEMD3, LEP, LEPROT, LFNG, LGALS1, LGALS3, LGALS9, LGMN, LGR4, LILRA2, LILRA4, LILRB1, LILRB4, LIMD1, LINC01134, LMBR1L, LMNA, LMO3, LOXL3, LPAR1,
LPCAT3, LPXN, LRFN5, LRP1, LRP2, LRP4, LRPAP1, LRRC14, LRRC32, LRRK2, LTF, LYAR, LYN, LYPLAL1, LZTR1, LZTS2, MACIR, MACROH2A1, MAD1L1, MAD2L1BP, MAD2L2, MAGEA1, MAGEA3, MAGEF1, MAGI2,
MAP2K1, MAP2K3, MAP2K5, MAP3K20, MAPK14, MAPK3, MAPK7, MAPK8IP1, MAPK8IP2, MAPKAP1, MAPKAPK5, MAPKBP1, MARCHF5, MARCHF7, MARK3, MARVELD3, MASP1, MAZ, MBIP, MC4R, MC5R, MCC, MCL1, MCTP1, MDFI,
MDK, MDM2, MDM4, MECOM, MEFV, MEGF8, MEN1, MESP1, MEST, METRNL, METTL3, MFHAS1, MFN2, MGRN1, MICA, MICB, MICOS10-NBL1, MIF, MINAR1, MIOS, MIR1-1, MIR100, MIR101-1, MIR103A1, MIR105-1,
MIR106A, MIR107, MIR1224, MIR125A, MIR125B1, MIR1271, MIR129-1, MIR1298, MIR130A, MIR130B, MIR132, MIR133A1, MIR133B, MIR135A1, MIR138-1, MIR140, MIR141, MIR142, MIR145, MIR146A, MIR149, MIR152, MIR15A, MIR15B, MIR16-1,
MIR17, MIR181A2, MIR181B1, MIR181C, MIR185, MIR186, MIR187, MIR18A, MIR195, MIR199A1, MIR199B, MIR19A, MIR19B1, MIR200B, MIR200C, MIR203A, MIR204, MIR205, MIR206, MIR20A, MIR21, MIR210, MIR212, MIR214, MIR218-1,
MIR221, MIR222, MIR223, MIR23A, MIR24-1, MIR25, MIR26A1, MIR26B, MIR27A, MIR27B, MIR29A, MIR29B1, MIR29C, MIR302B, MIR302C, MIR302E, MIR30C2, MIR31, MIR323A, MIR326, MIR329-1, MIR340, MIR342, MIR34A, MIR34B,
MIR34C, MIR361, MIR365A, MIR372, MIR373, MIR375, MIR376C, MIR3909, MIR424, MIR4286, MIR449A, MIR451A, MIR4691, MIR483, MIR488, MIR490, MIR495, MIR497, MIR498, MIR503, MIR508, MIR519A1, MIR519D, MIR520C, MIR573,
MIR590, MIR665, MIR708, MIR766, MIR873, MIR874, MIR885, MIR9-1, MIR920, MIR92A1, MIR92B, MIR93, MIR98, MIR99A, MIRLET7A1, MIRLET7B, MIRLET7C, MIRLET7E, MIRLET7F1, MIRLET7G, MISO1, MKKS, MKRN2, MLIP, MLLT3,
MLXIPL, MMP12, MMP14, MMP26, MMP3, MMP9, MMRN1, MMRN2, MOB4, MOCS2, MORN3, MOSMO, MPIG6B, MPV17L, MRAP, MRAP2, MRE11, MSTN, MTMR4, MTNR1B, MTOR, MUC1, MUL1, MVK, MVP,
MYC, MYOC, MYOCD, MYOZ1, MYOZ2, NAIP, NBL1, NCK1, NCK2, NCKAP1L, NCLN, NCOA2, NCOR1, NCOR2, NDRG4, NDUFC2, NECAB2, NECTIN2, NECTIN4, NEDD4, NENF, NEURL1, NF1, NF2, NFATC1,
NFATC4, NFE2L2, NFKB1, NFKBIA, NFKBIE, NFKBIL1, NHERF1, NHSL2, NKD1, NKD2, NKIRAS1, NKIRAS2, NKX2-1, NKX2-5, NKX3-1, NLK, NLRC3, NLRC5, NLRP12, NLRP2, NLRP2B, NLRP3, NLRP4, NLRP6, NLRX1,
NME5, NMI, NMU, NOC2L, NODAL, NOG, NOL3, NOMO1, NOMO3, NONO, NOP53, NOS3, NOTCH1, NOTUM, NPC1, NPFF, NPHP3, NPHP4, NPLOC4, NPPA, NPRL2, NPRL3, NPY, NPY5R, NR0B1,
NR1D1, NR1D2, NR1H2, NR1H3, NR1H4, NR2F2, NR4A2, NR4A3, NR5A2, NRARP, NRG1, NRP1, NT5C2, NUDT16L1, NUP62, NXN, OAS1, OAS3, OGG1, OGT, OPA1, OTOP1, OTUB1, OTUD3, OTUD4,
OTUD5, OTUD7B, OTULIN, OVOL2, OVOL3, P2RX7, PADI2, PALM, PALM3, PAQR3, PARK7, PARL, PARP1, PARP10, PARP14, PARP3, PARPBP, PBLD, PCBP2, PDCD1, PDCD1LG2, PDCD4, PDCD6, PDE10A, PDE11A,
PDE1A, PDE1B, PDE1C, PDE2A, PDE3A, PDE3B, PDE4A, PDE4B, PDE4C, PDE4D, PDE5A, PDE6A, PDE6B, PDE6C, PDE7A, PDE7B, PDE8A, PDE8B, PDE9A, PDGFA, PDGFB, PDGFRA, PDPK1, PEA15, PEBP1,
PEG10, PELI1, PELI2, PELI3, PER1, PF4, PFDN5, PHACTR4, PHB1, PHF14, PHIP, PHLDA3, PHLDB2, PHLPP1, PHPT1, PIAS1, PIAS2, PIAS3, PIAS4, PIBF1, PID1, PIK3CB, PIK3IP1, PIK3R2, PIM1,
PIM3, PIN1, PINK1, PIP4K2A, PIP4K2B, PIP4K2C, PIP5KL1, PKIA, PLAT, PLAU, PLAUR, PLCG1, PLD3, PLEK, PLEKHA1, PLG, PLIN5, PLK1, PLK2, PLK3, PMEPA1, POLQ, POMC, PP2D1, PPARA,
PPARG, PPEF1, PPEF2, PPIA, PPIF, PPM1A, PPM1B, PPP1R10, PPP1R13L, PPP1R15A, PPP1R15B, PPP2CA, PPP2CB, PPP2R1A, PPP2R3A, PPP3CA, PPP5C, PPP6C, PPT1, PRAME, PRAP1, PRDM15, PRDM16, PRELID1, PREX1,
PREX2, PRICKLE1, PRKAA1, PRKAA2, PRKACA, PRKACB, PRKAR1A, PRKAR1B, PRKAR2A, PRKAR2B, PRKCA, PRKCB, PRKCD, PRKCQ, PRKCZ, PRKDC, PRKG1, PRKN, PRMT1, PRMT2, PRMT2IP, PRMT5, PRNP, PROC, PSCA,
PSENEN, PSMA1, PSMB4, PSMD10, PSME3, PTCH1, PTCH2, PTEN, PTGER4, PTGIR, PTGIS, PTGS2, PTPN1, PTPN11, PTPN12, PTPN18, PTPN2, PTPN22, PTPN3, PTPN6, PTPRC, PTPRE, PTPRJ, PTPRO, PTPRR,
PTPRS, PTPRT, PTPRU, PTTG1IP, PVR, PVRIG, PXDN, PYCARD, PYCR1, PYDC1, PYDC2, PYDC5, QARS1, RAB13, RAB23, RAB7A, RAB7B, RACK1, RAD54B, RADX, RANBP9, RASA2, RASA3, RASA4, RASA4B,
RASAL1, RASAL3, RASGRF1, RASIP1, RB1, RBBP4, RBBP7, RBM12, RBMS3, RBPMS2, RBX1, RC3H1, RC3H2, RCAN1, REG3A, RELA, RFFL, RGMA, RGS1, RGS13, RGS14, RGS16, RGS17, RGS18, RGS19,
RGS2, RGS20, RGS21, RGS4, RGS5, RGS7, RGS8, RHBDF2, RHOH, RIF1, RIN3, RIOK3, RIPK1, RIPOR1, RIPOR2, RITA1, RNF113A, RNF115, RNF125, RNF126, RNF152, RNF167, RNF169, RNF170, RNF213,
RNF26, RNF34, RNF39, RNF43, ROBO1, ROBO2, ROBO3, RORA, RPGRIP1L, RPS19, RPS3, RPS6KA1, RPS6KA6, RPS6KB1, RTCA, RTEL1, RTN4R, RTN4RL1, RUBCN, RUVBL2, SAA1, SAG, SAMHD1, SAMSN1, SAP130,
SAP30, SAP30L, SAR1A, SAR1B, SARM1, SBNO1, SCAI, SCG2, SCRT2, SCYL2, SDHAF2, SEC13, SEC14L1, SEH1L, SELENOS, SEMA5A, SEMA6A, SENP3, SERPINB2, SERPINB4, SERPINB9, SERPINE1, SERPINE2, SERPINF2, SERPING1,
SESN1, SESN2, SESN3, SFN, SFRP1, SFRP2, SFRP4, SFRP5, SGTA, SH2B3, SH2D1A, SH3BP1, SH3BP4, SH3GL2, SH3RF1, SH3RF2, SHANK2, SHARPIN, SHISA2, SHISA6, SHLD1, SHLD2, SHLD3, SIAH2, SIGIRR,
SIGLEC10, SIGMAR1, SIKE1, SIN3A, SINHCAF, SIRPA, SIRT1, SIRT3, SIRT7, SIVA1, SKA1, SKA3, SKI, SKIL, SKOR1, SKOR2, SLA2, SLAMF1, SLAMF8, SLC12A2, SLC24A4, SLC25A5, SLC27A4, SLC2A10, SLC35F6,
SLC39A8, SLC8A1, SLC8A3, SLIT1, SLIT2, SLIT3, SLMAP, SMAD3, SMAD4, SMAD5, SMAD6, SMAD7, SMARCA4, SMCHD1, SMCR8, SMIM30, SMPD1, SMPDL3A, SMPDL3B, SMURF1, SMURF2, SNAI1, SNAI2, SNCA, SNIP1,
SNX25, SNX5, SNX6, SOCS1, SOCS2, SOCS3, SOCS4, SOCS5, SOD1, SOD2, SORL1, SOST, SOSTDC1, SOX10, SOX13, SOX17, SOX2, SOX30, SOX9, SPAAR, SPART, SPI1, SPINK5, SPP1, SPRED1,
SPRED2, SPRED3, SPRY1, SPRY2, SPRY3, SPRY4, SPSB3, SPX, SQSTM1, SRC, SRMS, STAMBP, STAP1, STAT1, STAT2, STAT3, STAT5A, STING1, STK11, STK25, STK3, STK38, STK4, STMN3, STRAP,
STRIP1, STRIP2, STRN3, STRN4, STUB1, STYXL2, SUDS3, SUFU, SULF1, SULF2, SUSD4, SVIP, SYK, SYNGAP1, SYNJ2BP, SYT11, SYVN1, SZT2, TAF1, TAF3, TAF9, TAF9B, TAFA3, TANK, TAOK3,
TARBP2, TAX1BP1, TAX1BP3, TBC1D7, TBK1, TBX18, TBX21, TCF21, TCF7L2, TCIM, TEK, TERF2, TERT, TET1, TFIP11, TFPI, TGFB1, TGFB2, TGFBR1, TGFBR3, THBD, THBS1, THEM4, THY1, TICAM2,
TIFAB, TIGIT, TIPE1, TIPE2, TKFC, TLE1, TLE2, TLE3, TLE4, TLE5, TLE6, TLE7, TLR4, TLR6, TMBIM1, TMBIM6, TMC8, TMEM127, TMEM131L, TMEM14A, TMEM161A, TMEM170B, TMEM196, TMEM219, TMEM278,
TMEM53, TMEM64, TMEM88, TMSB4X, TMX1, TNF, TNFAIP1, TNFAIP3, TNFAIP6, TNFRSF14, TNFRSF1A, TNFRSF1B, TNFRSF6B, TNFSF14, TNFSF18, TNFSF4, TNIP1, TNIP3, TNS2, TP53BP1, TP63, TPBG, TPBGL, TPT1, TPT1P8,
TRABD2A, TRABD2B, TRAF1, TRAFD1, TRAIP, TRAP1, TREM2, TREX1, TRIAP1, TRIB1, TRIB3, TRIM11, TRIM15, TRIM21, TRIM28, TRIM31, TRIM32, TRIM33, TRIM39, TRIM40, TRIM45, TRIM59, TRIM60, TRIM65, TSC1,
TSC2, TSG101, TSKU, TSPAN15, TSPAN6, TSPAN8, TTLL12, TULP3, TWIST1, TXNDC12, TYRO3, UACA, UBAC2, UBASH3A, UBASH3B, UBE2D1, UBE2D3, UBE2N, UBE2W, UBE3A, UBQLN1, UBQLN2, UBQLN4, UBR1, UBR2,
UBR5, UBXN1, UBXN2A, UCHL1, UCMA, UCN, UCN2, UCP2, UFD1, UFL1, UNC5B, URI1, USF1, USP10, USP14, USP15, USP18, USP20, USP25, USP38, USP49, USP5, USP7, VASN, VCP,
VEGFA, VEPH1, VGLL4, VHL, VPS11, VPS18, VPS25, VPS35, VSIG4, VTN, VWC2, VWC2L, WDR24, WDR41, WDR59, WDR91, WFIKKN1, WFIKKN2, WFS1, WIF1, WNK1, WNK2, WNT1, WNT11, WNT16,
WNT4, WNT5A, WTIP, WWC1, WWC2, WWC3, WWOX, WWP2, WWTR1, XBP1, XCL1, XIAP, XRCC1, YAP1, YBX3, YES1, YJU2, YTHDF2, YTHDF3, YWHAB, YWHAE, YWHAG, YWHAZ, ZBTB7A, ZC3H12A,
ZDHHC12, ZDHHC18, ZFYVE28, ZGPAT, ZMYND11, ZNF366, ZNF385A, ZNF451, ZNF653, ZNF675, ZNFX1, ZNRF3, ZNRF4

Gene set: GOBP_NEGATIVE_REGULATION_OF_RESPONSE_TO_STIMULUS
negative regulation of response to stimulus
Exact source: GO:0048585
